# deoxyhypusine monooxygenase activity

Organism: Caenorhabditis elegans
Source: Gene Ontology annotations
Aspect: molecular function
Evidence codes: IBA biological aspect of ancestor; IEA electronic annotation; ISS sequence or structural similarity

Catalysis of the reaction: protein N6-(4-aminobutyl)-L-lysine + donor-H2 + O2 = protein N6-((R)-4-amino-2-hydroxybutyl)-L-lysine + acceptor + H2O.

Genes annotated directly (1):
- dohh-1 (Deoxyhypusine hydroxylase): enables, IEA; ISS; IBA

Identifier: GO:0019135
Synonyms: deoxyhypusine hydroxylase activity
Parent terms: is a monooxygenase activity; is a oxidoreductase activity, acting on paired donors, with incorporation or reduction of molecular oxygen; is a catalytic activity, acting on a protein
